# N-acetyltaurine hydrolase activity

Organism: Homo sapiens
Source: Gene Ontology annotations
Aspect: molecular function
Evidence codes: IDA direct assay; IEA electronic annotation

Catalysis of the reaction: N-acetyltaurine + H2O = acetate + taurine.

Genes annotated directly (1):
- PTER (phosphotriesterase related): enables, IDA PMID:39112712; IEA

Identifier: GO:0141215
Parent terms: is a hydrolase activity, acting on ester bonds
